Gene list: endocytic vesicle (GO:0030139)
Species: Drosophila melanogaster
Database: FlyEnrichr library GO Cellular Component 2018
Set type: genes annotated to a Gene Ontology cellular component

Genes (24):
CG2747, stnB, Rabex-5, stnA, N, arm, Chc, Rab9, comm, Rab5, ptc, Rab14, CG15399, CG8176, apolpp, dsb, nuf, Rab7, jar, sp3, hh, spri, Lerp, Delta
